Organism: Sus scrofa
Source: Gene Ontology annotations
Aspect: molecular function
Evidence codes: IEA electronic annotation

Genes annotated directly (1):
- PARP1 (poly(ADP-ribose) polymerase 1): enables, IEA

GO term: NAD+-protein-histidine ADP-ribosyltransferase activity
Catalysis of the reaction: L-histidyl-[protein] + NAD+ = H+ + Nt-(ADP-D-ribosyl)-L-histidyl-[protein] + nicotinamide.
Identifier: GO:0140815
Parent terms: is a NAD+-protein mono-ADP-ribosyltransferase activity
